Organism: Homo sapiens
Source: Enrichr
Each entry lists genes mapped to variants associated with a trait.

Indoramin: ADRA1D, ADRA2C, ADRA1B, ADRA2B, ADRA1A
Ingenol Mebutate: PRKCG, PRKCD, PRKCE, PRKCB, PRKCA
Isoconazole: CYP17A1, IDH1, GMNN, EHMT2, BAZ2B, PPARD
Isradipine: NR1I2, CACNA2D1, CACNA1S, CACNA1C, CACNA1D, CYP3A4, CACNA1F
Ketoprofen: SLC5A8, CYP2D6, PMP22, PTGS1, PTGS2
Leuprolide: AR, CYP2C9, CYP2D6, CYP1A2, GNRHR, CYP3A4, CYP2C19, GNRH1
Levetiracetam: ABCB1, CA1, SV2A, CACNA1B, HLA-A, SCN1A, HTR3A
Levofloxacin: ABCB1, IL6, GSR, TOP2A, RCE1
Lidoflazine: CYP2D6, SCN3A, SCN1A, SLC29A1, KCNH2
Linezolid: CYP2C9, IL6, MAOB, MAOA, CYP2D6, CYP1A2, CYP3A4
Liothyronine: CYP2C9, THRB, THRA, CYP2D6, CYP1A2, HTR1B, CYP3A4, CYP2C19
Lisinopril: ACE2, ACE, MMP3, BDKRB2, AGT, VIP, SHBG
Lofepramine: VDR, GMNN, HTR1A, SLC6A2, SLC6A4
Lorlatinib: NPM1, RB1, FES, ROS1, TP53, ALK, EML4
Lornoxicam: CYP2C9, GCG, POLI, PTGS1, PTGS2
Lurasidone: HTR7, HTR2A, DRD2, HTR1A, ADRA2C, ADRA2A
Mafenide: CA12, CA2, G6PD, CA4, CA6, CA9, CA14
Malathion: ACHE, VDR, CYP3A4, NFE2L2, HSD17B10
Mebendazole: GMNN, TUBB, CYP1A2, TUBA1A, TUBB4B
Meclizine: CYP2C9, HRH1, HPN, CYP2D6, NR1I3, CYP1A2
Meclofenamic Acid: KCNQ2, CNR1, ALOX5, KCNQ3, PTGS1, PTGS2
Medetomidine: ADRA1D, ADRA2C, ADRA1B, ADRA2B, ADRA1A, ADRA2A
Melevodopa: ARSA, DDC, DRD1, DRD2, DRD3, DRD4, DRD5, HSD17B10
Meloxicam: AR, CYP2C9, CYP3A5, PTGS1, PTGS2
Mepyramine: CYP2C9, HRH1, CYP2D6, CYP1A2, CYP3A4, CYP2C19, KCNH2
Mesoridazine: HTR2C, EHMT2, HTR2A, DRD1, DRD2, HTR1A, DRD3, CYP2J2
Metaraminol: CYP2C9, CYP2D6, CYP1A2, DRD2, CYP3A4, CYP2C19, ADRA1A
Methocarbamol: CYP2C9, CA1, CYP2D6, CYP1A2, CYP3A4
Metixene: CHRM3, CHRM4, CHRM1, CHRM2, CHRM5
Metoprolol: LRRC15, GRK4, ACE, CYP2D6, SLC25A31, SLC4A1, ADRB1, ADRB2
Metronidazole: CYP2C9, IL6, ALDH1A1, TSPO, CYP3A4
Mexiletine: CYP2D6, SCN5A, PLAU, SCN4A, TAC1
Miglitol: MGAM, GANAB, MGA, GAA, GANC
Milnacipran: HTR1A, SLC6A2, MDGA2, SLC6A4, ADRA2A
Milrinone: PDE3B, PDE2A, PDE3A, PDE4A, PDE5A
Miltefosine: ABCB1, PLA2G1B, CSF2, PIK3CA, TNF
Misoprostol: PTGIR, PTGER2, PTGER3, PTGER4, NPSR1
Mitotane: CYP2B6, CYP11A1, CYP11B1, ATM, RORC, ESR1, NFE2L2, KCNH2
Molindone: HRH1, EHMT2, HTR2A, DRD1, DRD2
Nabumetone: CYP1A2, SMN1, SMN2, RAPGEF4, PTGS1, PTGS2, CYP2J2

Collection: MAGMA Drugs and Diseases
